Organism: Homo sapiens
Source: Rat Genome Database disease ontology annotations
Evidence codes: EXP inferred from experiment; IAGP association of genotype and phenotype

Genes annotated directly (6):
- ALDH1A3 (aldehyde dehydrogenase 1 family member A3): IAGP from ClinVar
- BCOR (BCL6 corepressor): IAGP from ClinVar
- NR6A1 (nuclear receptor subfamily 6 group A member 1): IAGP from ClinVar PMID:25741868
- SEMA3E (semaphorin 3E): IAGP from ClinVar PMID:25741868
- STRA6 (signaling receptor and transporter of retinol STRA6): EXP from CTD PMID:17503335; IAGP from ClinVar; IAGP from OMIM; 7 more
- WNT7B (Wnt family member 7B): IAGP from ClinVar

Disease: syndromic microphthalmia 9
A syndromic microphthalmia characterized by bilateral clinical anophthalmia, pulmonary hypoplasia or aplasia, cardiac malformations, and diaphragmatic defects that has material basis in homozygous or compound heterozygous mutation in the STRA6 gene on chromosome 15q24.1.
Identifier: DOID:0111807
Synonyms: anophthalmia/microphthalmia and pulmonary hypoplasia; anophthalmia-pulmonary hypoplasia syndrome; Anophthalmia with Pulmonary Hypoplasia; clinical anophthalmia mild facial dysmorphism lung heart and diaphragm malformations; clinical anophthalmia with mild facial dysmorphism and variable malformations of the lung, heart, and diaphragm; ISOLATED ANOPHTHALMIA-MICROPHTHALMIA SYNDROME
Parent terms: is a autosomal recessive disease; is a syndromic microphthalmia; is a lung disease; is a Anophthalmia
